acyltransferase activity, transferring groups other than amino-acyl groups
Xenopus tropicalis, Gene Ontology annotations

Catalysis of the transfer of an acyl group, other than amino-acyl, from one compound (donor) to another (acceptor).

Identifier: GO:0016747
Synonyms: transferase activity, transferring acyl groups other than amino-acyl groups
Parent terms: is a acyltransferase activity
Child terms with annotated genes: acetyl-CoA C-acyltransferase activity (6); fatty acid synthase activity (1); 3-oxoacyl-[acyl-carrier-protein] synthase activity (2); fatty-acyl-CoA synthase activity (1); glycerol-3-phosphate O-acyltransferase activity (4); phosphatidylcholine-sterol O-acyltransferase activity (1); sterol O-acyltransferase activity (3); fatty acid elongase activity (8); carnitine O-acyltransferase activity (9); acetyltransferase activity (68); palmitoyltransferase activity (36); acylglycerol O-acyltransferase activity (14); serine O-acyltransferase activity (1); malonyltransferase activity (2); succinyltransferase activity (3); lipoyltransferase activity (1); myristoyltransferase activity (5); protein-cysteine S-acyltransferase activity (24); glucosaminyl-phosphatidylinositol O-acyltransferase activity (1); lipoyl(octanoyl) transferase activity (1); dihydrolipoamide branched chain acyltransferase activity (1); 1-alkenylglycerophosphoethanolamine O-acyltransferase activity (1); phosphatidylcholine-retinol O-acyltransferase activity (2); 1-acylglycerophosphocholine O-acyltransferase activity (6); retinol O-fatty-acyltransferase activity (2); sphingosine N-acyltransferase activity (7); tRNA N(6)-L-threonylcarbamoyladenine synthase activity (2); lysophospholipid acyltransferase activity (14); 1-acylglycerophosphoethanolamine O-acyltransferase activity (1); 1-acylglycerophosphoserine O-acyltransferase activity (1); protein N-acyltransferase activity (29); NAD-dependent protein lysine deacylase activity (8); palmitoleoyltransferase activity (1)
Aspect: molecular function
Evidence codes: IBA biological aspect of ancestor; IEA electronic annotation; ISS sequence or structural similarity

Genes annotated directly (4):
- pla2g15 (phospholipase A2 group XV): enables, IEA; IBA
- pld3 (phospholipase D family member 3): enables, ISS (has input 1-oleoyl-sn-glycerol; has input CHEBI:232394; has output (S,S)-bis-(3-oleoylglycero)-1-phosphate(1-); has output glycerol; part of positive regulation of intralumenal vesicle formation)
- dgat2l6 (diacylglycerol O-acyltransferase 2-like 6): enables, IEA; IBA
- glyatl2 (glycine-N-acyltransferase like 2): enables, IEA; IBA

Genes annotated directly: enables, IEA (76):
- aanat (aralkylamine N-acetyltransferase)
- acaa1 (acetyl-CoA acyltransferase 1)
- acaa2 (acetyl-CoA acyltransferase 2)
- acat1 (acetyl-CoA acetyltransferase 1)
- acat2 (acetyl-CoA acetyltransferase 2)
- awat1 (acyl-CoA wax alcohol acyltransferase 1)
- dbt (dihydrolipoamide branched chain transacylase E2)
- dgat1 (diacylglycerol O-acyltransferase 1)
- dgat2 (diacylglycerol O-acyltransferase 2)
- elp3 (elongator acetyltransferase complex subunit 3)
- gnpat (glyceronephosphate O-acyltransferase)
- gnpnat1 (glucosamine-phosphate N-acetyltransferase 1)
- gpam (glycerol-3-phosphate acyltransferase, mitochondrial)
- gpat2 (glycerol-3-phosphate acyltransferase 2, mitochondrial)
- gpat3 (glycerol-3-phosphate acyltransferase 3)
- gpat4 (glycerol-3-phosphate acyltransferase 4)
- hadhb (hydroxyacyl-CoA dehydrogenase trifunctional multienzyme complex subunit beta)
- kat14 (lysine acetyltransferase 14)
- kat2a (K(lysine) acetyltransferase 2A)
- kat2b (K(lysine) acetyltransferase 2B)
- lcat (lecithin-cholesterol acyltransferase)
- lipt1 (lipoyltransferase 1)
- LOC100489681 (probable N-acetyltransferase camello)
- LOC100490569 (histidine N-acetyltransferase)
- LOC100490742 (histidine N-acetyltransferase)
- LOC100490911 (histidine N-acetyltransferase)
- LOC100494829 (dihydroxyacetone phosphate acyltransferase)
- LOC101730739 (sterol O-acyltransferase 2)
- LOC116409834 (histidine N-acetyltransferase-like)
- LOC116409835 (histidine N-acetyltransferase-like)
- LOC116409836 (histidine N-acetyltransferase-like)
- LOC116409859 (diamine acetyltransferase 2-like)
- LOC116409860 (diamine acetyltransferase 2-like)
- lpcat1 (lysophosphatidylcholine acyltransferase 1)
- lpcat2 (lysophosphatidylcholine acyltransferase 2)
- lpcat4 (lysophosphatidylcholine acyltransferase 4)
- mogat1 (monoacylglycerol O-acyltransferase 1)
- mogat2 (monoacylglycerol O-acyltransferase 2, gene 1)
- mogat2.2 (monoacylglycerol O-acyltransferase 2, gene 2)
- mogat3 (monoacylglycerol O-acyltransferase 3)
- naa10 (N(alpha)-acetyltransferase 10, NatA catalytic subunit)
- naa20 (N(alpha)-acetyltransferase 20, NatB catalytic subunit)
- naa30 (N(alpha)-acetyltransferase 30, NatC catalytic subunit)
- naa40 (N(alpha)-acetyltransferase 40, NatD catalytic subunit)
- naa50 (N(alpha)-acetyltransferase 50, NatE catalytic subunit)
- naa60 (N(alpha)-acetyltransferase 60, NatF catalytic subunit)
- naa80 (N(alpha)-acetyltransferase 80, NatH catalytic subunit)
- nat10 (N-acetyltransferase 10 (GCN5-related))
- nat14 (N-acetyltransferase 14 (GCN5-related, putative))
- nat16 (N-acetyltransferase 16 (putative))
- nat16.12 (N-acetyltransferase 16 gene 12)
- nat16.2 (N-acetyltransferase 16 gene 2)
- nat16.3 (N-acetyltransferase 16 gene 3)
- nat8 (N-acetyltransferase 8 gene 1)
- nat8.2 (N-acetyltransferase 8 gene 2)
- nat8.3 (N-acetyltransferase 8 gene 3)
- nat8.4 (N-acetyltransferase 8 gene 4)
- nat8.5 (N-acetyltransferase 8 gene 5)
- nat8.6 (N-acetyltransferase 8 gene 6)
- nat8.7 (N-acetyltransferase 8 gene 7)
- nat8b.2 (N-acetyltransferase 8B gene 2)
- nat8l (N-acetyltransferase 8 like)
- nat9 (N-acetyltransferase 9)
- osgep (O-sialoglycoprotein endopeptidase)
- osgepl1 (O-sialoglycoprotein endopeptidase-like 1)
- oxsm (3-oxoacyl-ACP synthase, mitochondrial)
- pigw (phosphatidylinositol glycan anchor biosynthesis class W)
- sat1 (spermidine/spermine N1-acetyltransferase 1)
- sat2 (spermidine/spermine N1-acetyltransferase family member 2)
- satl1 (spermidine/spermine N1-acetyl transferase like 1)
- scp2 (sterol carrier protein 2)
- soat1 (sterol O-acyltransferase 1)
- soat2 (sterol O-acyltransferase 2)
- XB5761890 (provisional ortholog of N-acetyltransferase 16 (putative))
- XB5762451 (hypothetical protein LOC100145250)
- XB5892957 (uncharacterized XB5892957)

Genes annotated directly: enables, IBA (7):
- LOC100495765 (uncharacterized LOC100495765)
- LOC101733311 (phospholipase A and acyltransferase 1-like)
- LOC116406655 (phospholipase A and acyltransferase 4-like)
- LOC116406863 (phospholipase A and acyltransferase 4-like)
- plaat1 (phospholipase A and acyltransferase 1)
- plaat3 (phospholipase A and acyltransferase 3)
- plaat4 (phospholipase A and acyltransferase 4)

Further genes annotated to more specific terms (116):
prdx6, taf1, LOC116412032, agpat4, dnz1, zdhhc12, elovl7, sirt6, sirt3.2, elovl4, sirt7, zdhhc8, zdhhc16, lclat1, gtf3c4, atat1, pafah1b2, XB22062350, mcm3ap, zdhhc7, tafazzin, cpt1a, casd1, crebbp, XB983422,
kat7, lrat, zdhhc23, gtf2b, elovl1, fasn, nmt2, zdhhc22, agpat5, crot, cers3, zdhhc2, cpt2, zdhhc15bl, sirt4, cpt1al, hhat, mcat, zdhhc17, cers4, ncoa3, cers5, mboat4, LOC100492865, nmt1,
abhd5, sirt5, sirt3, zdhhc15, zdhhc4, abhd8, pdhx, zdhhc1, zdhhc24, zdhhc13, esco2, acsm3, zdhhc6, dlst, kat6a, cml, alas1, elovl3, esco1, sptssb, zdhhc5, dlat, sptlc3, kat8, ncoa1,
cpt1b, tlcd3b, crat, lpcat3, bloc1s1, zdhhc20, ing3, sptssa, sirt2, hat1, elovl6, zdhhc3, ep300, elovl5, zdhhc21, crata, agpat3, alas2, sptlc2, agpat2, zdhhc9, agpat1, sptlc1, lipt2, LOC100498452,
cers1, meaf6, sirt1, mboat7, chat, mhc1-uba6, elovl2, abhd4, kat5, porcn, zdhhc14, cers2, MGC115163, cers6, chchd2, gcat
